receptor metabolic process
Homo sapiens, Harmonizome dataset GO Biological Process Annotations 2023

The chemical reactions and pathways involving a receptor molecule, a macromolecule that undergoes combination with a hormone, neurotransmitter, drug or intracellular messenger to initiate a change in cell function. (Gene Ontology, GO_0043112)

Link: http://amigo.geneontology.org/amigo/term/GO_0043112
Set type: biological process
Association: gene-biological process associations from curated gene annotations
Measurement: association by literature curation

Genes (21):
PIK3R4, UVRAG, EHD3, MVB12A, REP15, TGFB1, PLEKHJ1, NEDD4, SMURF1, PHETA2, KIF16B, ARFGEF2, SNX25, PLEKHA3, RAB11B, LMTK2, NSG1, BECN1, PHETA1, SH3GLB1, LGMN
